Organism: Mus musculus
Source: Gene Ontology annotations
Aspect: biological process
Evidence codes: IDA direct assay; IEA electronic annotation; IMP mutant phenotype; ISO sequence orthology

Genes annotated directly (7):
- Ada (adenosine deaminase): involved in, IMP PMID:10720488
- Nt5c (5',3'-nucleotidase, cytosolic): involved in, IDA PMID:10681516
- Nt5c1a (5'-nucleotidase, cytosolic IA): involved in, IEA; ISO PMID:11133996
- Pnp (purine-nucleoside phosphorylase): involved in, IMP PMID:11783524; ISO PMID:6771276
- Uox (urate oxidase): involved in, IDA PMID:16462750
- Urah (urate (5-hydroxyiso-) hydrolase): involved in, IDA PMID:16462750
- Xdh (xanthine dehydrogenase): involved in, IDA PMID:8064675

GO term: dAMP catabolic process
The chemical reactions and pathways resulting in the breakdown of dAMP, deoxyadenosine monophosphate (2'-deoxyadenosine 5'-phosphate).
Identifier: GO:0046059
Synonyms: dAMP breakdown; dAMP catabolism; dAMP degradation
Parent terms: is a purine deoxyribonucleotide catabolic process; is a purine deoxyribonucleoside monophosphate catabolic process; is a dAMP metabolic process
